Hearing Loss
Homo sapiens, Harmonizome dataset HuGE Navigator Gene-Phenotype Associations

reduced ability to perceive auditory stimuli (Mammalian Phenotype Ontology, MP_0006325)

Set type: phenotype
Association: gene-phenotype associations by automated GWAS curation
Measurement: genetic association by text-mining

Genes (135):
ERCC5, COL1A2, DHFR, CLCN6, ADH1B, UGT2B4, METAP1, ERCC2, XPC, TNFSF10, GSDME, MYO1A, PPARG, SLC15A2, SOD2, MIR96, ADH1C, CYP8B1, TLR9, MICA, KCNE1, FMO5, GJB4, MT-TH, ADH5,
CLDN14, SLC5A6, XPA, EPHX1, ABCC3, ESRRG, GJB3, NOD1, MTR, TECTA, ERCC1, UGT8, CYP1B1, SLC26A5, CRYL1, UGT2B7, FMO2, UGT1A2P, ABCB11, ABCG2, HNMT, AGT, NR1I2, TLR2, GSTM3,
PTGS2, ESPN, TPMT, ADH7, UGT1A3, GJA1, UGT1A6, FMO4, LRP2, UGT2B28, MTHFR, NOD2, ABCC5, XDH, UGT2B11, HLA-B, COMT, MT-TS1, DPYD, OTOF, TLR4, UGT1A9, GJB6, SLC26A4, MT-TL2,
CYP4B1, GRM7, MT-TK, SULT1E1, GSTM1, MT-TQ, FMO1, ERCC4, UGT1A4, GJC1, GJC3, CHST2, MT-TS2, GSTM4, GJB2, UGT1A5, UGT1A10, FMO3, FLG, ALDH4A1, USH2A, IQGAP2, SULT1C2, APOE, PJVK,
COL4A5, FMO6P, EDN1, COL1A1, CYP4A11, PCDH15, PTPN11, CASP1, UGT1A7, SLC16A1, SOS1, EPHA2, GSTT1, CDA, HOXA2, SGO2, WFS1, MT-TV, DFNB13, AOX1, SULT1B1, MT-TL1, UGT2B15, MYO6, IFT54,
GSTP1, UGT1A1, SLC6A4, TMC1, CYP20A1, UGT2A1, UGT1A8, ADH4, KCNQ4, KCNQ1
